Organism: Homo sapiens
Source: miEAA, miRPathDB GO Molecular function mature

microRNAs (1):
hsa-miR-125b-5p

microRNA set: neurotrophin receptor activity
